# GO0032795 heterotrimeric g protein binding

Organism: Mus musculus
Source: miEAA, miRWalk GO mature

microRNAs (4):
- mmu-miR-425-5p
- mmu-miR-223-3p
- mmu-miR-362-5p
- mmu-let-7b-5p
